Organism: Homo sapiens
Source: Enrichr library Cancer Cell Line Encyclopedia
Set type: genes highly expressed in a cancer cell line relative to other lines
Resource: https://portals.broadinstitute.org/ccle/home

Genes (173):
ZFYVE9, THBS3, BOC, MAL, TMEM161A, PRSS1, CCDC146, MSLN, CRTC1, TRDC, STON2, UPK3B, DCAF12L2, LOC100289230, ZMYND12, WFDC2, TMEM205, SORCS2, KLHL14, SCN2B, YIPF2, TMOD1, CCDC3, ANOS1, FRZB,
NDUFA2, LIX1, LRRTM1, CPNE1, TBCB, SNORA71B, LEMD1, SOX17, EMX2, THEMIS2, CRB2, CAPN9, KLK8, WT1, KLK7, FGF18, RNF180, EYA2, S100A1, CDH18, CTCFL, DXO, HIGD2A, SLC39A14, PRKCSH,
LOC100506431, PIGU, GGT7, MEIS1, FBXO44, FBXO2, THAP8, PNOC, ZNF252P-AS1, NFS1, FOLR3, FDX2, OGDHL, RBP2, PCK1, PTH2R, TSSK3, COL26A1, CNPY2, CLIP3, MXD3, CTSF, FLG, CTNNA2, EMX2OS,
PRPF6, LOC100506930, PRKCI, BBOX1, OLFML1, SLC34A2, NDUFA13, ZNF564, KCNH3, LRMDA, TMPRSS3, CDH6, UQCC1, MELTF-AS1, NOX4, GABRG3, OSBPL11, PRSS3P2, APOA1, DPEP3, FAM107A, ERBB4, ICAM5, COL9A2, ATP6V1B1,
GPC5, KAZALD1, DNASE2, KCNK15, CHI3L1, S100A5, CILP, ERGIC3, FILIP1, RASAL1, PTGS1, FAM181A, ALPL, EDEM2, TRPC4AP, CALR, RHEX, BMP7, CFB, HACL2, LOC100129098, ZNF148, RFXANK, FXYD7, TMEM132C,
AJAP1, RAI2, SLC66A1LP, LMBR1, LMAN2, EGFL6, CRNN, PDPN, SLC22A2, AQP5, NELL1, CLIC5, NFKBID, PAX8, OPRPN, LOC100505650, CLDN16, SYNDIG1L, ELOVL3, LGR5, PPP1R16A, SLC26A7, SLC33A2, ATP13A1, CSPG5,
CYYR1, SST, CLN5, KLHL35, LMO1, FOLR1, YIF1B, FXYD1, SPON1, LOC339400, WDR83OS, MAPK8IP1, ROMO1, PSENEN, COX7C, BCAM, WNT7A, ZNF16, ZFP2, RAB24, TMEM100, LOC100506816, LRRC73

Gene list: OVSAHO OVARY
